Phenotype: Wheezing
Species: Homo sapiens
Database: Human Phenotype Ontology gene annotations
Description: A high-pitched whistling sound associated with labored breathing.
Identifier: HP:0030828
Parent terms: is a Abnormal breath sound

Genes with this phenotype in their diseases (73):
- DRC1 (dynein regulatory complex subunit 1): Primary ciliary dyskinesia (ORPHA:244, occasional)
- DNAH9 (dynein axonemal heavy chain 9): Primary ciliary dyskinesia (ORPHA:244, occasional)
- DNAAF6 (dynein axonemal assembly factor 6): Primary ciliary dyskinesia (ORPHA:244, occasional)
- MCIDAS (multiciliate differentiation and DNA synthesis associated cell cycle protein): Primary ciliary dyskinesia (ORPHA:244, occasional)
- HLA-DQA1 (major histocompatibility complex, class II, DQ alpha 1): Idiopathic achalasia (ORPHA:930, occasional)
- ITPR3 (inositol 1,4,5-trisphosphate receptor type 3): immunodeficiency 133 (OMIM:621254, 1/1)
- LAMP2 (lysosome associated membrane protein 2): Danon disease (ORPHA:34587, frequent)
- NME8 (NME/NM23 family member 8): Primary ciliary dyskinesia (ORPHA:244, occasional)
- LRRC56 (leucine rich repeat containing 56): Primary ciliary dyskinesia (ORPHA:244, occasional)
- DNAAF3 (dynein axonemal assembly factor 3): Primary ciliary dyskinesia (ORPHA:244, occasional)
- DNAI2 (dynein axonemal intermediate chain 2): Primary ciliary dyskinesia (ORPHA:244, occasional)
- DNAAF11 (dynein axonemal assembly factor 11): Primary ciliary dyskinesia (ORPHA:244, occasional)
- RSPH3 (radial spoke head 3): Primary ciliary dyskinesia (ORPHA:244, occasional)
- SCNN1A (sodium channel epithelial 1 subunit alpha): Idiopathic bronchiectasis (ORPHA:60033, frequent); Generalized pseudohypoaldosteronism type 1 (ORPHA:171876, occasional)
- CFAP74 (cilia and flagella associated protein 74): Primary ciliary dyskinesia (ORPHA:244, occasional)
- DNAH11 (dynein axonemal heavy chain 11): Primary ciliary dyskinesia (ORPHA:244, occasional)
- CFTR (CF transmembrane conductance regulator): Idiopathic bronchiectasis (ORPHA:60033, frequent)
- CFAP300 (cilia and flagella associated protein 300): Primary ciliary dyskinesia (ORPHA:244, occasional)
- PRIM1 (DNA primase subunit 1): primordial dwarfism-immunodeficiency-lipodystrophy syndrome (OMIM:620005, 1/5)
- SCNN1B (sodium channel epithelial 1 subunit beta): Idiopathic bronchiectasis (ORPHA:60033, frequent); Generalized pseudohypoaldosteronism type 1 (ORPHA:171876, occasional)
- RSPH9 (radial spoke head component 9): Primary ciliary dyskinesia (ORPHA:244, occasional)
- IKZF2 (IKAROS family zinc finger 2): ICHAD syndrome (OMIM:621234, 1/1)
- FCGR3A (Fc gamma receptor IIIa): autosomal recessive primary immunodeficiency with defective spontaneous natural killer cell cytotoxicity (OMIM:615707, 1/1)
- BTK (Bruton tyrosine kinase): Bruton-type agammaglobulinemia (OMIM:300755, 2/2)
- DNAH1 (dynein axonemal heavy chain 1): ciliary dyskinesia, primary, 37 (OMIM:617577, 1/1); Primary ciliary dyskinesia (ORPHA:244, occasional)
- HYDIN (HYDIN axonemal central pair apparatus protein): Primary ciliary dyskinesia (ORPHA:244, occasional)
- DNAL1 (dynein axonemal light chain 1): Primary ciliary dyskinesia (ORPHA:244, occasional)
- DNAH5 (dynein axonemal heavy chain 5): Primary ciliary dyskinesia (ORPHA:244, occasional)
- ATP8B1 (ATPase phospholipid transporting 8B1): progressive familial intrahepatic cholestasis type 1 (OMIM:211600, 10/31)
- CCDC40 (coiled-coil domain 40 molecular ruler complex subunit): Primary ciliary dyskinesia (ORPHA:244, occasional); primary ciliary dyskinesia 15 (OMIM:613808, 35/35)
- BRWD1 (bromodomain and WD repeat domain containing 1): Primary ciliary dyskinesia (ORPHA:244, occasional)
- ZMYND10 (zinc finger MYND-type containing 10): Primary ciliary dyskinesia (ORPHA:244, occasional)
- CFAP221 (cilia and flagella associated protein 221): Primary ciliary dyskinesia (ORPHA:244, occasional)
- TTC12 (tetratricopeptide repeat domain 12): Primary ciliary dyskinesia (ORPHA:244, occasional)
- SPEF2 (sperm flagellar and cilia associated 2): Primary ciliary dyskinesia (ORPHA:244, occasional)
- RSPH1 (radial spoke head component 1): Primary ciliary dyskinesia (ORPHA:244, occasional)
- SPAG1 (sperm associated antigen 1): Primary ciliary dyskinesia (ORPHA:244, occasional)
- ODAD2 (outer dynein arm docking complex subunit 2): Primary ciliary dyskinesia (ORPHA:244, occasional)
- NOS1 (nitric oxide synthase 1): Idiopathic achalasia (ORPHA:930, occasional)
- DRC2 (dynein regulatory complex subunit 2): Primary ciliary dyskinesia (ORPHA:244, occasional)
- ODAD3 (outer dynein arm docking complex subunit 3): Primary ciliary dyskinesia (ORPHA:244, occasional)
- STK36 (serine/threonine kinase 36): Primary ciliary dyskinesia (ORPHA:244, occasional)
- AGR2 (anterior gradient 2, protein disulphide isomerase family member): respiratory infections, recurrent, and failure to thrive with or without diarrhea (OMIM:620233, 2/13)
- CCDC39 (coiled-coil domain 39 molecular ruler complex subunit): Primary ciliary dyskinesia (ORPHA:244, occasional); primary ciliary dyskinesia 14 (OMIM:613807, 9/9)
- ODAD1 (outer dynein arm docking complex subunit 1): Primary ciliary dyskinesia (ORPHA:244, occasional)
- HLA-DQB1 (major histocompatibility complex, class II, DQ beta 1): Idiopathic achalasia (ORPHA:930, occasional)
- DNAAF2 (dynein axonemal assembly factor 2): Primary ciliary dyskinesia (ORPHA:244, occasional)
- SERPINA1 (serpin family A member 1): alpha 1-antitrypsin deficiency (OMIM:613490, 20/127)
- DNAAF19 (dynein axonemal assembly factor 19): Primary ciliary dyskinesia (ORPHA:244, occasional)
- NEK10 (NIMA related kinase 10): Primary ciliary dyskinesia (ORPHA:244, occasional)
- NME5 (NME/NM23 family member 5): Primary ciliary dyskinesia (ORPHA:244, occasional)
- DAW1 (dynein assembly factor with WD repeats 1): Primary ciliary dyskinesia (ORPHA:244, occasional)
- CLXN (calaxin): Primary ciliary dyskinesia (ORPHA:244, occasional)
- CRLF1 (cytokine receptor like factor 1): Idiopathic achalasia (ORPHA:930, occasional)
- DNAJB13 (DnaJ heat shock protein family (Hsp40) member B13): Primary ciliary dyskinesia (ORPHA:244, occasional)
- SCNN1G (sodium channel epithelial 1 subunit gamma): Idiopathic bronchiectasis (ORPHA:60033, frequent); Generalized pseudohypoaldosteronism type 1 (ORPHA:171876, occasional)
- DRC4 (dynein regulatory complex subunit 4): Primary ciliary dyskinesia (ORPHA:244, occasional)
- FDXR (ferredoxin reductase): multiple mitochondrial dysfunctions syndrome 9B (OMIM:620887, 1/1)
- DNAAF1 (dynein axonemal assembly factor 1): Primary ciliary dyskinesia (ORPHA:244, occasional)
- RSPH4A (radial spoke head component 4A): Primary ciliary dyskinesia (ORPHA:244, occasional)
- CFAP298 (cilia and flagella associated protein 298): Primary ciliary dyskinesia (ORPHA:244, occasional)
- CCNO (cyclin O): Primary ciliary dyskinesia (ORPHA:244, occasional)
- GAS2L2 (growth arrest specific 2 like 2): Primary ciliary dyskinesia (ORPHA:244, occasional)
- DNAH7 (dynein axonemal heavy chain 7): Primary ciliary dyskinesia (ORPHA:244, occasional)
- OFD1 (OFD1 centriole and centriolar satellite protein): Primary ciliary dyskinesia (ORPHA:244, occasional)
- FOXJ1 (forkhead box J1): Primary ciliary dyskinesia (ORPHA:244, occasional)
- ODAD4 (outer dynein arm docking complex subunit 4): Primary ciliary dyskinesia (ORPHA:244, occasional)
- DNAAF5 (dynein axonemal assembly factor 5): Primary ciliary dyskinesia (ORPHA:244, occasional)
- DNAAF4 (dynein axonemal assembly factor 4): Primary ciliary dyskinesia (ORPHA:244, occasional)
- FLT3LG (fms related receptor tyrosine kinase 3 ligand): immunodeficiency 125 (OMIM:620926, 1/1)
- DNAI1 (dynein axonemal intermediate chain 1): Primary ciliary dyskinesia (ORPHA:244, occasional)
- RPGR (retinitis pigmentosa GTPase regulator): Primary ciliary dyskinesia (ORPHA:244, occasional)
- NKX2-1 (NK2 homeobox 1): brain-lung-thyroid syndrome (OMIM:610978)
